# voltage-gated ion channel activity involved in regulation of presynaptic membrane potential

Organism: Homo sapiens
Source: SynGO expert annotations, shown on human orthologs

Genes annotated directly (17):
- SCN2A (sodium voltage-gated channel alpha subunit 2): (Non-neuronal tissue, Over-expression, Whole-cell patch clamp) PMID 25615535
- KCNA1 (potassium voltage-gated channel subfamily A member 1): (Non-neuronal tissue, Over-expression, Whole-cell patch clamp) PMID 8126562
- KCNJ6 (potassium inwardly rectifying channel subfamily J member 6): (Non-neuronal tissue, Over-expression, Whole-cell patch clamp) PMID 10956667
- RIMBP2 (RIMS binding protein 2): (Intact tissue, Non-neuronal tissue, Genetic transformation, Confocal, Whole-cell patch clamp, IP + WB/MSMS, Y2H) PMID 29967030
- KCNJ3 (potassium inwardly rectifying channel subfamily J member 3): (Non-neuronal tissue, Over-expression, Whole-cell patch clamp) PMID 7576657
- KCNJ11 (potassium inwardly rectifying channel subfamily J member 11): (Non-neuronal tissue, Over-expression, Whole-cell patch clamp) PMID 18945825
- KCNA4 (potassium voltage-gated channel subfamily A member 4): (Intact tissue, Genetic transformation, Whole-cell patch clamp) PMID 22615428
- KCNC1 (potassium voltage-gated channel subfamily C member 1): (Non-neuronal tissue, Over-expression, Whole-cell patch clamp) PMID 10482766
- KCNA2 (potassium voltage-gated channel subfamily A member 2): (Intact tissue, Antagonist / agonist, Whole-cell patch clamp) PMID 12777451
- SCN1A (sodium voltage-gated channel alpha subunit 1): (Non-neuronal tissue, Over-expression, Whole-cell patch clamp) PMID 22150645
- KCNH1 (potassium voltage-gated channel subfamily H member 1): (Intact tissue, Non-neuronal tissue, Genetic transformation, Over-expression, Whole-cell patch clamp, Optical physiology) PMID 25556795
- KCNQ5 (potassium voltage-gated channel subfamily Q member 5): (Intact tissue, Antagonist / agonist, Whole-cell patch clamp) PMID 21666672
- KCNMB4 (potassium calcium-activated channel subfamily M regulatory beta subunit 4): (Non-neuronal tissue, Over-expression, Whole-cell patch clamp) PMID 15111404
- KCNC4 (potassium voltage-gated channel subfamily C member 4): (Non-neuronal tissue, Over-expression, Whole-cell patch clamp) PMID 12592408
- KCNC2 (potassium voltage-gated channel subfamily C member 2): (Non-neuronal tissue, Over-expression, Whole-cell patch clamp) PMID 10482766
- KCNJ8 (potassium inwardly rectifying channel subfamily J member 8): (Non-neuronal tissue, Over-expression, Whole-cell patch clamp) PMID 18945825
- SCN10A (sodium voltage-gated channel alpha subunit 10): (Non-neuronal tissue, Over-expression, Whole-cell patch clamp) PMID 26187311

Identifier: GO:0099508
Parent terms: under regulation of presynaptic membrane potential
